ikkbeta
Homo sapiens, Harmonizome dataset Phosphosite Textmining Biological Term Annotations

Set type: biological term
Association: protein-biological term associations by occurrence of biological term in abstracts of publications describing phosphosite on protein
Measurement: association by text-mining

Genes (54):
AKT1 BCL10 CARD11 CCND1 CDKN2A CHUK DOK1 EIF2AK2 EIF4EBP1 ESR1 FOS FOXO3 GSK3B HTT IKBKB IKBKG IRAK1 IRF3 IRS1 MAP3K14 MAP3K3 MAP3K7 MAP3K8 MAP4K1 MAPK1
MAPK14 MAPK3 MAPK8 MDM2 NCOA3 NFKB1 NFKBIA NFKBIB NKX3-2 OPTN PIAS1 PPP2CA PRKAA2 PRKD1 RB1 RELA RPS3 RPS6 RPS6KA1 RPS6KB1 SRC TAX1BP1 TNFAIP3 TP53 TP63
TP73 TRAF2 TRAF4 TSC1
